2-Phenylphenol
Homo sapiens, DSigDB

Evidence: ChEMBL activity

Targets (2):
- ALDH1A1 (aldehyde dehydrogenase 1 family member A1): Potency 17782.8 nM
- HSD17B10 (hydroxysteroid 17-beta dehydrogenase 10): Potency 31622.8 nM
